Gene list: paeonol
Species: Homo sapiens
Database: Harmonizome dataset CTD Gene-Chemical Interactions
Description: A methoxybenzene that has formula C9H10O3. (Chemical Entities of Biological Interest Ontology, CHEBI_69581)
Link: http://ctdbase.org/detail.go?type=chem&acc=C013638
Set type: chemical
Association: gene-chemical associations by manual literature curation
Measurement: association by literature curation

Genes (12):
- CHUK (component of inhibitor of nuclear factor kappa B kinase complex)
- IKBKB (inhibitor of nuclear factor kappa B kinase subunit beta)
- IL1B (interleukin 1 beta)
- IL6 (interleukin 6)
- MAOA (monoamine oxidase A)
- MAOB (monoamine oxidase B)
- NFKB1 (nuclear factor kappa B subunit 1)
- NFKBIA (NFKB inhibitor alpha)
- NOS2 (nitric oxide synthase 2)
- PTGS2 (prostaglandin-endoperoxide synthase 2)
- RELA (RELA proto-oncogene, NF-kB subunit)
- TNF (tumor necrosis factor)
